ZNF644 (zinc finger protein 644)
Homo sapiens, ChEA3 tissue library, cervix

Content: genes co-expressed with the factor in samples of this tissue

Co-expressed genes (300):
LTN1 PHIP SNX13 ZZZ3 TAS2R64P ZFAND1 PTPN4 PANK3 PRPF40A ZNF451 ZNF148 MTF2 RANBP2 ZFX BDP1 RO60 ZNF680 RP11-477E3.2 TPP2 NOC3L ZMYM2 ZC3H11A MKLN1 KLHL11 SENP6
DMXL1 SMCHD1 CPNE8 PDE4D RP11-673D15.8 WASHC4 CEP290 NAA35 ERBIN TENT2 PUS7L KIF20B USP33 BRWD1 FNIP1 CHD1 XPO4 CACUL1 FAM76B ETAA1 MRE11 KLHL15 EEF1AKMT2 RICTOR ZBED6
TOR1AIP2 MAP3K2 ARL5A WAPL SMC5 ZNF678 USP34 SLC35F5 ATL2 FAM217A SYDE2 VPS54 PTAR1 ZGRF1 MATR3 TAS2R43 PTBP2 DNA2 CEP97 ETNK1 CHUK AC092881.1 RP11-384B12.3 VCPIP1 PHF3
BCLAF1 MED13 TDRD3 RP11-384B12.2 SLC4A7 SF3B1 USP47 THOC1 LIN7C U2SURP VPS50 RAB3GAP2 CEP350 DOP1A RP11-568G11.4 DCP2 BRCA2 GK5 FANCL TRMT11 FOXN2 KRIT1 AC083875.2 LIN54 AHI1
TBL1XR1 FRA10AC1 ZBTB10 ZNF281 ITGB3BP CEP83 CHD9 ANKRD26 RHOT1 KRR1 TAF1D LCORL CEP295 ARHGAP5 MFSD8 THOC2 RP11-737O24.3 CEP57 RGPD8 RABGGTB ERCC6L2 USP25 CBR4 RMP64 PRPF39
TRPM7 TMEM65 FANCB DENND1B PIK3C2A TAS2R50 MTBP RLIM TRMT13 CCT6A2P USP45 APC UBR2 IBTK MED23 MPHOSPH9 ZNF800 RP11-210N13.1 PIBF1 DNM1L NUP107 REV1 AKAP9 ZBED5 SAMD8
RP11-797J4.1 ANAPC4 SMIM18 MFN1 EFCAB7 MRPL42 USP37 POLK TTC14 MAN1A2 USP24 RPGRIP1L WDR43 KDM5A ZNF292 HELZ ANKRD10 TBC1D12 PTCD3 UBE3A SASS6 RP4-714D9.4 ZNF460 CCNJP2 ARID2
SMARCAD1 YTHDC2 ZNF24 WDR36 RP11-474D14.2 RP11-1070B7.3 GOLGA4 RP3-405J10.5 GNPDA2 TRIM33 GTF2H2C_2 SS18 ZNF121 ODR4 PPWD1 CLHC1 ATAD5 LRRC58 NUP58 UBR3 YOD1 SLC25A36 TASOR ATAD2B FER
ALG10B PIKFYVE SBNO1 RANBP6 NAA25 SUMO2P14 DMTF1 CCNT2 HAUS6 CDK17 HNRNPLL VWDE MTX3 BBX CHML RP11-160A9.3 PKN2 ZNF189 NEMF WDR35 ATM FAM185A RP11-406H23.5 PPP1R12A DDX20
FAR1 CCDC138 PYROXD1 EIF4A2 TEX10 GOLGB1 ZNF326 BRIP1 FASTKD1 BNIP2 GDAP2 TPR BIRC6 CSPP1 SHPRH ZMYM1 IFT80 TARBP1 GUF1 FHIP2A HECTD2 METTL21AP1 ZNF572 LARP1B ZYG11B
SREK1 FANCM RP11-526K21.2 GCFC2 UBN2 RP4-635A23.3 IFRD1 CMTR2 HLTF ZNF639 PRKD3 NR2C1 CIP2A SMIM13 SP3 RBMXL1 PEX13 ATR MIB1 ANGEL2 UGGT2 RLF RP11-192M23.1 PAXBP1 NTAN1P2
FEM1B BLM RP11-556O9.4 FIGNL1 RNF19A REV3L NAA16 GEN1 NFXL1 UTP15 IPO11 CAND1 SCAF11 RP11-289A15.1 FCF1P5 KCTD4 PDS5A PDIK1L SETX MTR MCM8 ROCK2 ARL5B SLF1 MON2
